microRNA set: hsa circ 0080145
Species: Homo sapiens
Database: miEAA, NPInter mature

microRNAs (1):
- hsa-miR-29b-3p
